tRNA pseudouridine(32) synthase activity
Homo sapiens, Gene Ontology annotations

Catalysis of the reaction: uridine(32) in tRNA = pseudouridine(32) in tRNA.

Identifier: GO:0160151
Parent terms: is a tRNA pseudouridine synthase activity
Aspect: molecular function
Evidence codes: IEA electronic annotation

Genes annotated directly (1):
- RPUSD2 (RNA pseudouridine synthase domain containing 2): enables, IEA
